TMEM184A
Homo sapiens, Enrichr library BioPlex 2017

Set type: proteins that physically interact with the named protein or belong to its complex
Resource: http://bioplex.hms.harvard.edu/

Genes (25):
- ACSF3 (acyl-CoA synthetase family member 3)
- AFDN (afadin, adherens junction formation factor)
- ALDH4A1 (aldehyde dehydrogenase 4 family member A1)
- ASS1 (argininosuccinate synthase 1)
- BAIAP2L1 (BAR/IMD domain containing adaptor protein 2 like 1)
- CAV1 (caveolin 1)
- DGUOK (deoxyguanosine kinase)
- GTF2F2 (general transcription factor IIF subunit 2)
- HIBCH (3-hydroxyisobutyryl-CoA hydrolase)
- IBA57 (iron-sulfur cluster assembly factor IBA57)
- ISCU (iron-sulfur cluster assembly enzyme)
- KCTD15 (potassium channel tetramerization domain containing 15)
- LYRM7 (LYR motif containing 7)
- MBOAT7 (membrane bound acylglycerophosphatidylinositol O-acyltransferase MBOAT7)
- MCMBP (minichromosome maintenance complex binding protein)
- ME2 (malic enzyme 2)
- MMUT (methylmalonyl-CoA mutase)
- NRDC (nardilysin convertase)
- PDP2 (pyruvate dehydrogenase phosphatase catalytic subunit 2)
- PDXDC1 (pyridoxal dependent decarboxylase domain containing 1)
- RBM38 (RNA binding motif protein 38)
- RRM1 (ribonucleotide reductase catalytic subunit M1)
- RTF2 (replication termination factor 2)
- SHMT2 (serine hydroxymethyltransferase 2)
- YARS2 (tyrosyl-tRNA synthetase 2)
